microRNA set: regulation of cilium movement (GO:0003352)
Species: Homo sapiens
Database: miEAA, GO Annotations indirect mature

microRNAs (48):
- hsa-miR-1-3p
- hsa-miR-10a-5p
- hsa-miR-1251-5p
- hsa-miR-139-5p
- hsa-miR-1538
- hsa-miR-187-5p
- hsa-miR-216b-5p
- hsa-miR-3199
- hsa-miR-328-3p
- hsa-miR-3613-3p
- hsa-miR-365a-5p
- hsa-miR-365b-5p
- hsa-miR-3675-3p
- hsa-miR-3684
- hsa-miR-371a-5p
- hsa-miR-371b-5p
- hsa-miR-372-5p
- hsa-miR-373-5p
- hsa-miR-4433b-3p
- hsa-miR-4438
- hsa-miR-4639-5p
- hsa-miR-4715-3p
- hsa-miR-4722-3p
- hsa-miR-4740-3p
- hsa-miR-4745-3p
- hsa-miR-4749-3p
- hsa-miR-4763-5p
- hsa-miR-4794
- hsa-miR-494-3p
- hsa-miR-513c-5p
- hsa-miR-514b-5p
- hsa-miR-517-5p
- hsa-miR-518a-5p
- hsa-miR-527
- hsa-miR-548c-3p
- hsa-miR-548v
- hsa-miR-582-5p
- hsa-miR-614
- hsa-miR-616-5p
- hsa-miR-664a-5p
- hsa-miR-6720-3p
- hsa-miR-6727-3p
- hsa-miR-6769a-3p
- hsa-miR-6778-3p
- hsa-miR-6872-3p
- hsa-miR-7-5p
- hsa-miR-7151-3p
- hsa-miR-8052
